Yaba monkey tumor virus DNA polymerase
Homo sapiens, Enrichr library Virus-Host PPI P-HIPSTer 2020

Set type: human proteins that interact, or are predicted to interact, with a virus or viral protein
Resource: http://phipster.org/

Genes (54):
- APP (amyloid beta precursor protein)
- ARHGEF4 (Rho guanine nucleotide exchange factor 4)
- ATM (ATM serine/threonine kinase)
- B2M (beta-2-microglobulin)
- BAG3 (BAG cochaperone 3)
- BRCA1 (BRCA1 DNA repair associated)
- CD8A (CD8 subunit alpha)
- CDK2 (cyclin dependent kinase 2)
- CSNK2A1 (casein kinase 2 alpha 1)
- CTNNB1 (catenin beta 1)
- DOT1L (DOT1 like histone lysine methyltransferase)
- ELAVL1 (ELAV like RNA binding protein 1)
- EP300 (EP300 lysine acetyltransferase)
- ESR1 (estrogen receptor 1)
- EZR (ezrin)
- FMNL1 (formin like 1)
- FN1 (fibronectin 1)
- GRB2 (growth factor receptor bound protein 2)
- GSK3B (glycogen synthase kinase 3 beta)
- LILRB1 (leukocyte immunoglobulin like receptor B1)
- MEX3C (mex-3 RNA binding family member C)
- MSN (moesin)
- NCBP1 (nuclear cap binding protein subunit 1)
- NPM1 (nucleophosmin 1)
- PAN2 (poly(A) specific ribonuclease subunit PAN2)
- PFAS (phosphoribosylformylglycinamidine synthase)
- PSMD4 (proteasome 26S subunit ubiquitin receptor, non-ATPase 4)
- RAD23B (RAD23 nucleotide excision repair protein B)
- RB1 (RB transcriptional corepressor 1)
- RBL1 (RB transcriptional corepressor like 1)
- RBL2 (RB transcriptional corepressor like 2)
- SFN (stratifin)
- SIRT1 (sirtuin 1)
- SQSTM1 (sequestosome 1)
- SRC (SRC proto-oncogene, non-receptor tyrosine kinase)
- SRPK2 (SRSF protein kinase 2)
- STAT1 (signal transducer and activator of transcription 1)
- STAT3 (signal transducer and activator of transcription 3)
- SUMO1 (small ubiquitin like modifier 1)
- SUMO2 (small ubiquitin like modifier 2)
- TARS1 (threonyl-tRNA synthetase 1)
- TP53 (tumor protein p53)
- TRIB3 (tribbles pseudokinase 3)
- TRIM28 (tripartite motif containing 28)
- UBC (ubiquitin C)
- VARS1 (valyl-tRNA synthetase 1)
- VCAM1 (vascular cell adhesion molecule 1)
- VCP (valosin containing protein)
- YWHAB (tyrosine 3-monooxygenase/tryptophan 5-monooxygenase activation protein beta)
- YWHAE (tyrosine 3-monooxygenase/tryptophan 5-monooxygenase activation protein epsilon)
- YWHAG (tyrosine 3-monooxygenase/tryptophan 5-monooxygenase activation protein gamma)
- YWHAH (tyrosine 3-monooxygenase/tryptophan 5-monooxygenase activation protein eta)
- YWHAQ (tyrosine 3-monooxygenase/tryptophan 5-monooxygenase activation protein theta)
- YWHAZ (tyrosine 3-monooxygenase/tryptophan 5-monooxygenase activation protein zeta)
